Organism: Homo sapiens
Source: Rat Genome Database Pathway Ontology annotations
Evidence codes: EXP inferred from experiment

Genes annotated directly: EXP from PID (75):
ABI1 ACTN1 AJUBA AKT1 AKT2 AP1M1 AQP3 AQP5 ARF6 CAMSAP3 CASR CCND1 CDC42 CDH1 CRK CSNK2A1 CSNK2A2 CSNK2B CTNNA1 CTNNB1 CTNND1 CTTN CYFIP2 DIAPH1 DLG1
EFNA1 EGF EGFR ENAH EPHA2 EXOC3 EXOC4 FMN1 FYN GIT1 HGF IGF1 IGF1R IQGAP1 ITGAE ITGB7 JUP KIFC3 KLHL20 LIMA1 LPP MET MGAT3 MYL2 MYO6
NCK1 NCKAP1 NECTIN2 NME1 PIK3CA PIK3R1 PIP5K1A PIP5K1C PLCG1 PLEKHA7 RAC1 RAP1A RAP1B RAPGEF1 RHOA ROCK1 SRC STX4 TIAM1 TJP1 VASP VAV2 VCL WASF2 ZYX

Pathway: E-cadherin signaling pathway
E-cadherin or the epithelial cadherin encoded by the Cdh1 gene, is a member of the classical cadherin family and among the best studied cadherin pathway. Deregulation of the pathway has been associated with several forms of cancer.
Identifier: PW:0000992
Parent terms: is a classical cadherin signaling pathway
